Organism: Macaca mulatta
Source: Gene Ontology annotations
Aspect: biological process
Evidence codes: IBA biological aspect of ancestor; IEA electronic annotation

Genes annotated directly: involved in, IEA (27):
CHRNA4 UNC13B CHRNB2 UNC13A SYN1 RAPSN PMCH GRIN2B SV2C UNC13C CHRNA7 CHRNB1 CHRNA1 CEP89 NPR2 CHRND SYN2 SV2A PNOC GRM7 SV2B GRIN2A DOC2A DOC2B SYN3
PRKCG GLRB

Genes annotated directly: involved in, IEA; IBA (4):
DLG3, DLG1, DLG2, DLG4

Genes annotated directly: involved in, IBA (37):
- APBA1 (amyloid beta precursor protein binding family A member 1)
- APBA2 (amyloid beta precursor protein binding family A member 2)
- APBA3 (amyloid beta precursor protein binding family A member 3)
- CACNA1A (calcium voltage-gated channel subunit alpha1 A)
- CACNA1B (calcium voltage-gated channel subunit alpha1 B)
- CACNA1E (calcium voltage-gated channel subunit alpha1 E)
- CACNB2 (calcium voltage-gated channel auxiliary subunit beta 2)
- CHRM2 (cholinergic receptor muscarinic 2)
- CHRM3 (cholinergic receptor muscarinic 3)
- CHRM4 (cholinergic receptor muscarinic 4)
- CHRM5 (cholinergic receptor muscarinic 5)
- ELFN1 (extracellular leucine rich repeat and fibronectin type III domain containing 1)
- ELFN2 (extracellular leucine rich repeat and fibronectin type III domain containing 2)
- EXOC4 (exocyst complex component 4)
- GRIN1 (glutamate ionotropic receptor NMDA type subunit 1)
- HRH1 (histamine receptor H1)
- HRH2 (histamine receptor H2)
- HRH3 (histamine receptor H3)
- HRH4 (histamine receptor H4)
- HTR1A (5-hydroxytryptamine receptor 1A)
- HTR1E (5-hydroxytryptamine receptor 1E)
- HTR1F (5-hydroxytryptamine receptor 1F)
- HTR2A (5-hydroxytryptamine receptor 2A)
- HTR2B (5-hydroxytryptamine receptor 2B)
- HTR2C (5-hydroxytryptamine receptor 2C)
- HTR5A (5-hydroxytryptamine receptor 5A)
- HTR6 (5-hydroxytryptamine receptor 6)
- INPP1 (inositol polyphosphate-1-phosphatase)
- NLGN3 (neuroligin 3)
- NPY5R (neuropeptide Y receptor Y5)
- SLC18A3 (solute carrier family 18 member A3)
- SNCB (synuclein beta)
- SNCG (synuclein gamma)
- SYT10 (synaptotagmin 10)
- SYT3 (synaptotagmin 3)
- SYT6 (synaptotagmin 6)
- SYT9 (synaptotagmin 9)

Genes annotated directly: involved in, IBA; IEA (6):
- AGRN (agrin)
- HTR1B (5-hydroxytryptamine receptor 1B)
- HTR1D (5-hydroxytryptamine receptor 1D)
- HTR4 (5-hydroxytryptamine receptor 4)
- HTR7 (5-hydroxytryptamine receptor 7)
- SPG11 (SPG11 vesicle trafficking associated, spatacsin)

Further genes annotated to more specific terms (138):
- DOC2G (double C2 domain gamma)
- GRIN2D (glutamate ionotropic receptor NMDA type subunit 2D)
- STX2 (syntaxin 2)
- GRIA2 (glutamate ionotropic receptor AMPA type subunit 2)
- CPLX1 (complexin 1)
- P2RX4 (purinergic receptor P2X 4)
- GABRE (gamma-aminobutyric acid type A receptor subunit epsilon)
- GRID1 (glutamate ionotropic receptor delta type subunit 1)
- DRD1 (dopamine receptor D1)
- SNAP23 (synaptosome associated protein 23)
- SNAP47 (synaptosome associated protein 47)
- NAPB (NSF attachment protein beta)
- GRIN3A (glutamate ionotropic receptor NMDA type subunit 3A)
- GLRA3 (glycine receptor alpha 3)
- RIMS3 (regulating synaptic membrane exocytosis 3)
- DRD4 (dopamine receptor D4)
- GABRR3 (gamma-aminobutyric acid type A receptor subunit rho3)
- CNIH3 (cornichon family AMPA receptor auxiliary protein 3)
- GABRG2 (gamma-aminobutyric acid type A receptor subunit gamma2)
- PDZD11 (PDZ domain containing 11)
- DRD5 (dopamine receptor D5)
- CHRNE (cholinergic receptor nicotinic epsilon subunit)
- GABRB2 (gamma-aminobutyric acid type A receptor subunit beta2)
- STAC3 (SH3 and cysteine rich domain 3)
- INSYN2A (inhibitory synaptic factor 2A)
- LIN7B (lin-7 homolog B, crumbs cell polarity complex component)
- SYT1 (synaptotagmin 1)
- SLC17A7 (solute carrier family 17 member 7)
- CHRNA5 (cholinergic receptor nicotinic alpha 5 subunit)
- CHAT (choline O-acetyltransferase)
- CRHBP (corticotropin releasing hormone binding protein)
- SYT2 (synaptotagmin 2)
- GABRA3 (gamma-aminobutyric acid type A receptor subunit alpha3)
- STX19 (syntaxin 19)
- SNAPIN (SNAP associated protein)
- NR3C1 (nuclear receptor subfamily 3 group C member 1)
- SHC3 (SHC adaptor protein 3)
- OTOF (otoferlin)
- LOC719678
- SNAP25 (synaptosome associated protein 25)
- P2RX2 (purinergic receptor P2X 2)
- INSYN1 (inhibitory synaptic factor 1)
- GRIN2C (glutamate ionotropic receptor NMDA type subunit 2C)
- SYT8 (synaptotagmin 8)
- GABRB1 (gamma-aminobutyric acid type A receptor subunit beta1)
- VAMP2 (vesicle associated membrane protein 2)
- CHRNB4 (cholinergic receptor nicotinic beta 4 subunit)
- FCHSD1 (FCH and double SH3 domains 1)
- CNIH2 (cornichon family AMPA receptor auxiliary protein 2)
- CADPS (calcium dependent secretion activator)
- P2RX3 (purinergic receptor P2X 3)
- CPLX3 (complexin 3)
- GRIK3 (glutamate ionotropic receptor kainate type subunit 3)
- CBLN2 (cerebellin 2 precursor)
- VPS54 (VPS54 subunit of GARP complex)
- SYT4 (synaptotagmin 4)
- SLC6A2 (solute carrier family 6 member 2)
- PPFIA3 (PTPRF interacting protein alpha 3)
- STX1B (syntaxin 1B)
- SHISA6 (shisa family member 6)
- OPRL1 (opioid related nociceptin receptor 1)
- GABRG1 (gamma-aminobutyric acid type A receptor subunit gamma1)
- GLRA1 (glycine receptor alpha 1)
- SLC6A5 (solute carrier family 6 member 5)
- SNAP29 (synaptosome associated protein 29)
- DRD2 (dopamine receptor D2)
- SYT13 (synaptotagmin 13)
- FCHSD2 (FCH and double SH3 domains 2)
- EFR3A (EFR3 homolog A)
- GABRA6 (gamma-aminobutyric acid type A receptor subunit alpha6)
- GRIN3B (glutamate ionotropic receptor NMDA type subunit 3B)
- GABRA1 (gamma-aminobutyric acid type A receptor subunit alpha1)
- BEST1 (bestrophin 1)
- GRIA3 (glutamate ionotropic receptor AMPA type subunit 3)
- CHRNA10 (cholinergic receptor nicotinic alpha 10 subunit)
- RIC3 (RIC3 acetylcholine receptor chaperone)
- P2RX1 (purinergic receptor P2X 1)
- LRRK2 (leucine rich repeat kinase 2)
- CHRNA9 (cholinergic receptor nicotinic alpha 9 subunit)
- STX1A (syntaxin 1A)
- GABRD (gamma-aminobutyric acid type A receptor subunit delta)
- GRID2 (glutamate ionotropic receptor delta type subunit 2)
- A0A5F7ZVD9
- SYT7 (synaptotagmin 7)
- SLC17A6 (solute carrier family 17 member 6)
- GRIK5 (glutamate ionotropic receptor kainate type subunit 5)
- LIN7A (lin-7 homolog A, crumbs cell polarity complex component)
- GLRA4 (glycine receptor alpha 4)
- SNCA (synuclein alpha)
- CHRNA3 (cholinergic receptor nicotinic alpha 3 subunit)
- CHRNA6 (cholinergic receptor nicotinic alpha 6 subunit)
- HAPLN4 (hyaluronan and proteoglycan link protein 4)
- EEA1 (early endosome antigen 1)
- GABRB3 (gamma-aminobutyric acid type A receptor subunit beta3)
- NAPA (NSF attachment protein alpha)
- RAB3A (RAB3A, member RAS oncogene family)
- CADPS2 (calcium dependent secretion activator 2)
- STX11 (syntaxin 11)
- RPH3A (rabphilin 3A)
- GABRR1 (gamma-aminobutyric acid type A receptor subunit rho1)
- STXBP3 (syntaxin binding protein 3)
- SLC5A7 (solute carrier family 5 member 7)
- P2RX6 (purinergic receptor P2X 6)
- BEGAIN (brain enriched guanylate kinase associated)
- RIMS1 (regulating synaptic membrane exocytosis 1)
- MPP2 (MAGUK p55 scaffold protein 2)
- GLRA2 (glycine receptor alpha 2)
- DRD3 (dopamine receptor D3)
- GABRA2 (gamma-aminobutyric acid type A receptor subunit alpha2)
- CPLX4 (complexin 4)
- CHRNB3 (cholinergic receptor nicotinic beta 3 subunit)
- GRIK1 (glutamate ionotropic receptor kainate type subunit 1)
- GRIA4 (glutamate ionotropic receptor AMPA type subunit 4)
- RIMS2 (regulating synaptic membrane exocytosis 2)
- GRIK4 (glutamate ionotropic receptor kainate type subunit 4)
- SLC17A8 (solute carrier family 17 member 8)
- GABRA5 (gamma-aminobutyric acid type A receptor subunit alpha5)
- SYT11 (synaptotagmin 11)
- CHRNG (cholinergic receptor nicotinic gamma subunit)
- CRH (corticotropin releasing hormone)
- SYT5 (synaptotagmin 5)
- NOTCH1 (notch receptor 1)
- GABRR2 (gamma-aminobutyric acid type A receptor subunit rho2)
- P2RX5 (purinergic receptor P2X 5)
- TH (tyrosine hydroxylase)
- GABRG3 (gamma-aminobutyric acid type A receptor subunit gamma3)
- GABRQ (gamma-aminobutyric acid type A receptor subunit theta)
- CHRNA2 (cholinergic receptor nicotinic alpha 2 subunit)
- P2RX7 (purinergic receptor P2X 7)
- NPAS4 (neuronal PAS domain protein 4)
- GABRA4 (gamma-aminobutyric acid type A receptor subunit alpha4)
- GRIK2 (glutamate ionotropic receptor kainate type subunit 2)
- PRRT2 (proline rich transmembrane protein 2)
- STXBP2 (syntaxin binding protein 2)
- GABRP (gamma-aminobutyric acid type A receptor subunit pi)
- STXBP1 (syntaxin binding protein 1)
- RPH3AL (rabphilin 3A like (without C2 domains))
- CACNB4 (calcium voltage-gated channel auxiliary subunit beta 4)

GO term: chemical synaptic transmission
The vesicular release of classical neurotransmitter molecules from a presynapse, across a chemical synapse, the subsequent activation of neurotransmitter receptors at the postsynapse of a target cell (neuron, muscle, or secretory cell) and the effects of this activation on the postsynaptic membrane potential and ionic composition of the postsynaptic cytosol. This process encompasses both spontaneous and evoked release of neurotransmitter and all parts of synaptic vesicle exocytosis. Evoked transmission starts with the arrival of an action potential at the presynapse.
Identifier: GO:0007268
Parent terms: is a anterograde trans-synaptic signaling
Child terms with annotated genes: synaptic transmission, dopaminergic (10); neurotransmitter secretion (54); neuron-neuron synaptic transmission (2); synaptic transmission, cholinergic (20); neuromuscular synaptic transmission (16); synaptic transmission, glutamatergic (31); synaptic transmission, GABAergic (22); synaptic transmission, glycinergic (2); spontaneous synaptic transmission (2); excitatory chemical synaptic transmission (1); chemical synaptic transmission, postsynaptic (42)
